Organism: Mus musculus
Source: Gene Ontology annotations
Aspect: molecular function
Evidence codes: IEA electronic annotation

Genes annotated directly (1):
- Gulo (gulonolactone (L-) oxidase): enables, IEA

GO term: D-arabinono-1,4-lactone oxidase activity
Catalysis of the reaction: D-arabinono-1,4-lactone + O2 = dehydro-D-arabinono-1,4-lactone + H2O2 + H+.
Identifier: GO:0003885
Parent terms: is a oxidoreductase activity, acting on the CH-OH group of donors, oxygen as acceptor
